# ZFP30 (ZFP30 zinc finger protein)

Organism: Homo sapiens
Source: ChEA3 tissue library, brain
Content: genes co-expressed with the factor in samples of this tissue

Co-expressed genes (300):
RP11-38O14.6, OSBPL9, ZNF92P1Y, ANKRD2, CXCR2P1, CYP11B1, ZNF30, RP11-101B14.4, NOX4, HIF1AP1, RP11-467L19.11, PLEKHA3P1, UTY, CEACAM21, RP11-95I19.2, LL0XNC01-116E7.1, MAJIN, RP11-62J1.3, POLR1B, GTF3AP2, RP11-762B21.5, POLK, RAD21, ZNF644, PDCD10,
SCFD1, ZNF292, GIPR, SRSF6, WTAP, MRE11, DNAJC19P6, HSP90AA1, OCLN, CNTNAP2, CCDC126, AC087163.3, RRAGD, NAP1L4P1, CKS1BP5, ZNF420, ENAH, MORF4L1, STK31, RP11-474D14.2, RCHY1, AP002962.1, ARHGAP15, SREK1, ZNF585A,
CCND2, TPRKBP2, KB-1247B1.1, ZNF451, NHSL1, ARRDC3, MSANTD3-TMEFF1, ZNF518B, RP11-749H20.3, RP1-136J15.5, SLC30A7, ZRANB3, CREB1, ZNF124, ENPP7P8, ORC4, SUGT1, ZBTB9, PPP1R9A, LPCAT2, RSPRY1, EIF4EP1, DELEC1, PRAMEF31P, CSNK1A1,
KDM5A, RBBP4, RFX5, MIER3, SPATA6L, TOR1AIP2, CCAR1, ETNK1, PATE4, HTN1, CFAP69, AGO3, SCART1, GEN1, HSD17B7, ALG11, MARCKS, FLRT3, REV3L, SLC26A2, RBBP6, LPAR6, ASB3, CDC50CP, TECRL,
LDHB, ADGRE2, RP4-718P11.1, AF111168.1, BNIP3L, CHD9, LDHAL6CP, C1orf167, PCDHGA8, ARID2, TRA2A, NDUFV2P1, MED20, RP11-153M7.3, PCMTD1, TIA1, SLC22A11, ZNF626, PPP6R3, DNAI3, ZC3H11D, MIB1, NOL8, FIGNL1, FAM117B,
ZNF621, RIN2, RP11-453N18.1, SMCHD1, LCLAT1, MTATP6P19, RP11-319C21.1, UBLCP1, ZNF624, RP11-111F16.2, RP11-113D6.10, CYSLTR1, EIF4E, LYL1, SKA1, ZNF461, TCEANC, KCNA7, CTC-260E6.12, COPB1, IFT80, RAB21, RDH16, TIGD1, WSB1,
RP11-624D20.1, EEF1AKMT3, ZNF286A, POTEC, PTPN7, ASB4, TSC22D2, TCF4, PDE6A, RP11-18B3.2, ANKLE1, MORC4, RP4-635E18.9, TMEM41B, CYP4F32P, GALR1, PSMC6, SEPTIN2, MTPAP, REXO1L1P, CAPZA1, CEP350, RIMKLB, ADAMTS3, MRPL42,
NIBAN3, SHC4, TBL1XR1, PDCD4, ANKUB1, WT1, UBE2W, TLK1, AL023806.1, LECT2, LRRC37A15P, RP11-515E23.1, POLR3GL, MAP1B, CASP14, TTC5, KLHL28, CACUL1, TRAPPC3L, CPN2, PARP15, AC066615.1, AC109829.2, MAP3K19, RP11-342F17.2,
ABHD12B, SRSF3, THUMPD1, RP11-229P13.2, NAA15, RCOR3, SLC71A1, PPP1CB, EYS, INSR, PKD1L2, FAM76A, DPYSL2, SYNE2, VN1R38P, CTD-2554C21.2, RP5-1000K24.2, DDAH1, CYP4F8, IGDCC4, PON2, FAM135A, AC004076.7, RP11-572P18.1, DNAJC16,
CHP2, RP11-2A1.1, H3-3B, XRRA1, TFPI, TMEM33, AL137860.1, GS1-124K5.2, POU5F2, JAK2, RFX3, NPAP1P3, SHISAL2A, CHP1, TP53BP1, MOB1A, ZNF143, EXOC3L4, SACK1F, STMN1, NUDT19, ANKRD10, PTBP2, TMX2-CTNND1, CPNE8,
DYNAP, GABPB2, MMP21, MDM4, FCRL5, MMS22L, HTN3, OPHN1, UBE4A, ERCC6L2, FOXG1, HTRA4, OGA, VGLL3, HSD17B2, ACSM2A, BAZ2B, EFCAB3, ABO, TANK, MPHOSPH9, ARB2A, DSTYK, RP11-79D8.2, EYA3,
WNK3, VPS35, PPIP5K2, SLC25A44, CEP76, TMF1, AC016142.1, AC104981.1, AL133335.1, WDPCP, CLN5, RPL31P52, SLFN12L, AKR1B15, APELA, ZNF662, ASTN2, SKIL, ZNF587B, STT3A, PEX2, AC097374.2, AKAP13, KIF20B, OR6C75
